# endometriosis

Organism: Homo sapiens
Source: Harmonizome dataset GeneRIF Biological Term Annotations
Set type: biological term
Association: gene-biological term associations from literature-supported statements describing functions of genes
Measurement: association by literature curation

The growth of functional endometrial tissue in anatomic sites outside the uterine body. It most often occurs in the pelvic organs. (Experimental Factor Ontology, EFO_0001065)

Genes (405):
ABCC4, ACE, ACP1, ACTN1, ADIPOQ, AFM, AGER, AGR2, AGTR1, AHR, AHRR, AHSG, AKAP13, AKT1, ALOX15, AMH, AMHR2, ANG, ANGPT1, ANGPT2, ANXA1, ANXA4, APOE, AR, ARID1A,
ARNT, AURKA, AURKB, AVP, AXL, BCL2, BCL2L1, BDNF, BGN, BIRC5, BNC2, BRAF, BRCA1, BRCA2, BSG, C3, C5, C9, CALB1, CALD1, CAPN5, CASP1, CAT, CCL1, CCL11,
CCL2, CCL21, CCL25, CCL5, CCN1, CCNB1, CCND1, CCR1, CCR8, CCR9, CD1A, CD44, CD82, CD83, CDH1, CDH2, CDH3, CDKN1A, CDKN1B, CDKN2A, CDKN2B-AS1, CEBPA, CETP, CFI, CFL1,
CHD5, CHI3L1, CHIT1, CLDN3, CLDN4, CLOCK, CNR1, CNTF, COL18A1, COMT, CRH, CRIPTO, CSF1, CSF1R, CTLA4, CTNNB1, CTSD, CX3CL1, CXCL1, CXCL10, CXCL12, CXCL16, CXCL5, CXCL8, CXCR1,
CXCR2, CXCR6, CYP17A1, CYP19A1, CYP1A1, CYP1B1, CYP2C19, DCN, DEFA1, DEFA3, DFFA, DIRAS3, DNMT1, DNMT3A, DNMT3B, DNMT3L, DPP4, DRD2, DUSP2, EBAG9, EDN1, EDNRA, EGF, EGFR, EIF4EBP1,
EMX2, EPO, EPOR, ERBB2, ERVW-1, ESR1, ESR2, ESRRB, EZR, F2, F2R, FASLG, FCGR3A, FCRL3, FGF1, FGF2, FGFR2, FHIT, FLT1, FN1, FOS, FOXP3, FSHR, FST, GATA2,
GATA6, GC, GDF15, GDF9, GH1, GHRH, GHRL, GJA1, GPER1, GREB1, GREM1, GSTM1, GSTP1, GSTT1, HDAC1, HDAC2, HGF, HIF1A, HLA-A, HLA-B, HLA-DRB1, HLA-G, HMGA1, HMGA2, HNF1B,
HOXA10, HOXA11, HP, HPSE, HRAS, HSD17B1, HSD17B2, HSD17B7, HTRA1, ICAM1, IDO1, IFNG, IGF1, IGF1R, IGF2, IGFBP1, IGFBP3, IGFBP7, IHH, IL10, IL11, IL12RB1, IL15, IL16, IL17A,
IL17F, IL18, IL1A, IL1B, IL1R1, IL1R2, IL1RAP, IL1RN, IL22, IL2RB, IL33, IL4, IL6, INHBA, IPO13, IRS2, ITGAV, ITGB3, JUN, KCNQ2, KDM1A, KDR, KIR2DS5, KISS1, KISS1R,
KLF11, KLF9, KRAS, KRT19, L1CAM, LAMC2, LEP, LEPR, LGALS1, LGALS3, LHB, LIF, LINCMD1, LIPC, LOXL1, LOXL4, LTA, LTF, MAP3K7, MAPK1, MAPK3, MBL2, MDK, MEIS1, MIF,
MIR122, MIR145, MIR17, MIR183, MIR196B, MIR199A1, MIR20A, MIR22, MIR23A, MIR23B, MIR520H, MIR542, MKI67, MLH1, MME, MMP1, MMP12, MMP13, MMP14, MMP2, MMP3, MMP7, MMP9, MST1, MST1R,
MTHFR, MTOR, MUC1, MUC16, MUC2, MUC4, MYC, NANOG, NAT2, NCAM1, NCR1, NECTIN3, NECTIN4, NFKB1, NGF, NGFR, NME1, NODAL, NOS3, NPY, NR5A1, NRP1, NRP2, NTRK1, NTRK2,
OGG1, PAEP, PAK4, PARK7, PAX2, PDCD6, PDGFA, PEMT, PF4, PGF, PGR, PGRMC1, PGRMC2, PIK3CA, PLAU, PLK1, PON1, POSTN, PPARG, PPARGC1A, PROK1, PROM1, PTEN, PTGER3, PTGES,
PTGIS, PTGS2, PTP4A3, PTPN22, RB1, RELA, RHOA, RHOC, RLN1, ROCK2, RXFP1, S100A4, S100P, SERPINE1, SERPINF1, SFRP4, SHC1, SIRT1, SLC6A4, SLIT2, SLIT3, SNCG, SOD2, SOX2, SPP1,
SRC, STAR, STAT3, STAT6, STMN1, STOML2, STS, STX5, TACR1, TAF1, TEK, TERT, TFPI2, TGFB1, TGFB1I1, THBS1, TIMP1, TIMP2, TLR3, TLR4, TMOD3, TNC, TNF, TNFRSF10A, TNFRSF10B,
TNFRSF11B, TNFRSF1A, TNFRSF1B, TNFRSF21, TNFSF10, TNFSF13B, TP53, TPM3, TRB, TRO, TRPV1, TSLP, TXN, TXNIP, UCHL1, UCN, UCN2, UCN3, USF2, VCAM1, VEGFA, VEGFC, VEGFD, WFDC2, WNT4,
WNT7A, WT1, XRCC1, XRCC4, YBX1
